Set: aire
Organism: Homo sapiens
Source: Harmonizome dataset GeneRIF Biological Term Annotations
Set type: biological term
Association: gene-biological term associations from literature-supported statements describing functions of genes
Measurement: association by literature curation
autoimmune regulator. This gene encodes a transcriptional regulator that forms nuclear bodies and interacts with the transcriptional coactivator CREB binding protein. The encoded protein plays an important role in immunity by regulating the expression of autoantigens and negative selection of autoreactive T-cells in the thymus. Mutations in this gene cause the rare autosomal-recessive systemic autoimmune disease termed autoimmune polyendocrinopathy with candidiasis and ectodermal dystrophy (APECED). [provided by RefSeq, Jun 2012] (NCBI Entrez Gene Database, 326)

Genes (12):
- AIRE (autoimmune regulator)
- DAXX (death domain associated protein)
- DEAF1 (DEAF1 transcription factor)
- IFNW1 (interferon omega 1)
- INS (insulin)
- KRT17 (keratin 17)
- PRKDC (protein kinase, DNA-activated, catalytic subunit)
- RAC1 (Rac family small GTPase 1)
- TAF6L (TATA-box binding protein associated factor 6 like)
- TNFSF11 (TNF superfamily member 11)
- TP63 (tumor protein p63)
- UBAC1 (UBA domain containing 1)
